Organism: Arabidopsis thaliana
Source: Plant Cistrome DAP-seq (O'Malley et al. 2016)
Assay: DAP-seq on PCR-amplified, unmethylated leaf genomic DNA
Peaks: 7665
Target rule: peak summit from 1,000 bp upstream to 200 bp downstream of the gene start

Genes with a peak near their start (2908):
4CL5, AAE2, AAE3, AAE5, AAP3, AAR3, ABA4, ABCA5, ABCA6, ABCB14, ABCB15, ABCB28, ABCC1, ABCC8, ABCD1, ABCE1, ABCG18, ABCG21, ABCG24, ABCG29, ABCG31, ABCG42, ABF1, ABO3, ABR1,
ACA8, ACBP1, ACD2, ACHT4, ACP2, ACP3, ACR4, ACR7, ACS8, ACX5, ADA2A, ADH1, ADPG1, ADS1, ADS2, AFB5, AGAL1, AGL102, AGL21, AGL30, AGL33, AGL34, AGL36, AGL38, AGL46,
AGL77, AGL93, AGL97, AGO1, AGO5, AGP23, AGP30, AGP4, AGT3, AGY1, AHL18, AHL20, AHP3, AIB, AIL7, AIR1, AKN2, AL4, AL7, ALC, ALDH3F1, ALL1, ALMT12, alpha-ADR, ALY1,
AMSH3, AO, APC1, APD1, APT2, APT4, APX2, APX5, ARA6, ARABIDILLO-1, ARF10, ARF19, ARF2, ARF6, ARGAH2, ARI1, ARI14, ARK3, ARP1, ARP2, ARV1, ASA2, ASG5, ASHH3, ASHH4,
ASHR2, ASPG1, ASPGB1, AT-HSFA7B, AT1G01073, AT1G01355, AT1G01500, AT1G02305, AT1G02380, AT1G02600, AT1G02650, AT1G02870, AT1G03340, AT1G03760, AT1G03890, AT1G03910, AT1G04000, AT1G04330, AT1G04425, AT1G04680, AT1G04830, AT1G04990, AT1G05170, AT1G05290, AT1G05291,
AT1G05770, AT1G05780, AT1G05840, AT1G05925, AT1G05930, AT1G05970, AT1G05990, AT1G06270, AT1G06840, AT1G06890, AT1G07190, AT1G07705, AT1G07930, AT1G07990, AT1G08170, AT1G08870, AT1G08900, AT1G08910, AT1G09590, AT1G09794, AT1G09812, AT1G10310, AT1G10390, AT1G10580, AT1G10640,
AT1G10745, AT1G10750, AT1G10990, AT1G11060, AT1G11360, AT1G11550, AT1G11700, AT1G11765, AT1G11860, AT1G11940, AT1G12030, AT1G12310, AT1G12320, AT1G12380, AT1G12590, AT1G13130, AT1G13350, AT1G13410, AT1G13605, AT1G13680, AT1G13970, AT1G14120, AT1G14180, AT1G14190, AT1G14240,
AT1G14430, AT1G14455, AT1G14580, AT1G14600, AT1G14910, AT1G15370, AT1G15490, AT1G15670, AT1G15850, AT1G15860, AT1G16000, AT1G17150, AT1G17340, AT1G17360, AT1G17630, AT1G18170, AT1G18950, AT1G19025, AT1G19290, AT1G19394, AT1G19396, AT1G19690, AT1G19715, AT1G20015, AT1G20360,
AT1G20735, AT1G20823, AT1G20890, AT1G20967, AT1G21010, AT1G21050, AT1G21090, AT1G21440, AT1G21740, AT1G21940, AT1G21950, AT1G22080, AT1G22140, AT1G22250, AT1G22630, AT1G22700, AT1G22767, AT1G23100, AT1G23160, AT1G23170, AT1G23270, AT1G23450, AT1G23650, AT1G24000, AT1G24010,
AT1G24210, AT1G24300, AT1G24570, AT1G25275, AT1G25300, AT1G25472, AT1G25480, AT1G25570, AT1G25682, AT1G26270, AT1G26620, AT1G26790, AT1G26795, AT1G27040, AT1G27070, AT1G27090, AT1G27220, AT1G27430, AT1G27750, AT1G27820, AT1G28080, AT1G28160, AT1G28304, AT1G28770, AT1G29160,
AT1G29530, AT1G29540, AT1G29660, AT1G29880, AT1G29950, AT1G29951, AT1G29952, AT1G30090, AT1G30130, AT1G30160, AT1G30320, AT1G30455, AT1G30580, AT1G30630, AT1G30640, AT1G30710, AT1G30740, AT1G30800, AT1G30925, AT1G31130, AT1G31485, AT1G31540, AT1G31720, AT1G31730, AT1G31840,
AT1G32090, AT1G32140, AT1G32360, AT1G32580, AT1G32760, AT1G32928, AT1G33710, AT1G33880, AT1G34042, AT1G34320, AT1G34520, AT1G34640, AT1G35183, AT1G35210, AT1G35250, AT1G35516, AT1G35630, AT1G36150, AT1G36675, AT1G36730, AT1G36732, AT1G36940, AT1G37007, AT1G37010, AT1G42700,
AT1G42980, AT1G43630, AT1G44120, AT1G44125, AT1G44760, AT1G44835, AT1G45207, AT1G46840, AT1G47389, AT1G47410, AT1G47450, AT1G47770, AT1G47820, AT1G48170, AT1G48230, AT1G48330, AT1G48745, AT1G48870, AT1G49420, AT1G49560, AT1G49610, AT1G49700, AT1G49840, AT1G49952, AT1G49980,
AT1G50100, AT1G50140, AT1G50220, AT1G50575, AT1G50580, AT1G50590, AT1G50603, AT1G50660, AT1G50680, AT1G50690, AT1G51120, AT1G51530, AT1G51538, AT1G51550, AT1G52415, AT1G52530, AT1G52700, AT1G52900, AT1G53040, AT1G53380, AT1G53430, AT1G53633, AT1G53710, AT1G53801, AT1G53935,
AT1G53950, AT1G53980, AT1G54280, AT1G54410, AT1G54420, AT1G54790, AT1G54920, AT1G54980, AT1G55260, AT1G55360, AT1G55615, AT1G55820, AT1G56100, AT1G56220, AT1G56385, AT1G56400, AT1G56423, AT1G57730, AT1G58410, AT1G59660, AT1G60060, AT1G60380, AT1G60410, AT1G60590, AT1G61093,
AT1G61270, AT1G61280, AT1G61353, AT1G61400, AT1G61620, AT1G61730, AT1G61910, AT1G62030, AT1G62060, AT1G62070, AT1G62240, AT1G62770, AT1G62870, AT1G63060, AT1G63110, AT1G63295, AT1G63430, AT1G63790, AT1G63820, AT1G63830, AT1G64065, AT1G64140, AT1G64142, AT1G64180, AT1G64235,
AT1G64290, AT1G64355, AT1G64530, AT1G64540, AT1G64710, AT1G64760, AT1G65490, AT1G65560, AT1G65780, AT1G65950, AT1G66070, AT1G66180, AT1G66420, AT1G66450, AT1G66530, AT1G66855, AT1G66860, AT1G67000, AT1G67025, AT1G67035, AT1G67105, AT1G67238, AT1G67250, AT1G67310, AT1G67340,
AT1G67510, AT1G67590, AT1G67780, AT1G67850, AT1G68160, AT1G68250, AT1G68340, AT1G68350, AT1G68380, AT1G68552, AT1G68570, AT1G68580, AT1G68670, AT1G68730, AT1G68820, AT1G68845, AT1G68930, AT1G68960, AT1G69070, AT1G69150, AT1G69190, AT1G69250, AT1G69360, AT1G69420, AT1G69510,
AT1G69526, AT1G69587, AT1G69818, AT1G69828, AT1G70000, AT1G70020, AT1G70050, AT1G70770, AT1G70780, AT1G70782, AT1G70970, AT1G70985, AT1G71020, AT1G71070, AT1G71420, AT1G71430, AT1G71690, AT1G71710, AT1G71760, AT1G71840, AT1G71866, AT1G71870, AT1G71900, AT1G71980, AT1G72010,
AT1G72070, AT1G72140, AT1G72160, AT1G72170, AT1G72290, AT1G72410, AT1G72416, AT1G72600, AT1G72780, AT1G73050, AT1G73325, AT1G73810, AT1G74010, AT1G74150, AT1G74205, AT1G74360, AT1G74370, AT1G74440, AT1G74460, AT1G74470, AT1G74860, AT1G74870, AT1G75050, AT1G75060, AT1G75070,
AT1G75090, AT1G75260, AT1G75370, AT1G75388, AT1G75420, AT1G75600, AT1G75710, AT1G75800, AT1G76010, AT1G76110, AT1G76220, AT1G76270, AT1G76440, AT1G76450, AT1G76600, AT1G76660, AT1G76880, AT1G76965, AT1G76994, AT1G77150, AT1G77460, AT1G77610, AT1G77620, AT1G77750, AT1G77790,
AT1G77800, AT1G77885, AT1G78400, AT1G78410, AT1G78460, AT1G78810, AT1G78820, AT1G78865, AT1G78910, AT1G79130, AT1G79390, AT1G79660, AT1G80580, AT2G01023, AT2G01050, AT2G01070, AT2G01080, AT2G01690, AT2G01710, AT2G01800, AT2G01913, AT2G01990, AT2G02060, AT2G02690, AT2G02880,
AT2G03230, AT2G03250, AT2G03500, AT2G03667, AT2G03821, AT2G03931, AT2G03932, AT2G03955, AT2G04034, AT2G04063, AT2G04800, AT2G04810, AT2G05260, AT2G05500, AT2G05530, AT2G05914, AT2G06095, AT2G07190, AT2G07280, AT2G07310, AT2G07363, AT2G07750, AT2G07981, AT2G08986, AT2G10537,
AT2G10940, AT2G11462, AT2G13430, AT2G13450, AT2G13542, AT2G14635, AT2G14710, AT2G14846, AT2G15270, AT2G15325, AT2G15695, AT2G16200, AT2G16300, AT2G16360, AT2G16490, AT2G16575, AT2G16835, AT2G16890, AT2G16955, AT2G16960, AT2G17033, AT2G17295, AT2G17300, AT2G17540, AT2G17880,
AT2G17920, AT2G18110, AT2G18150, AT2G18162, AT2G18220, AT2G18590, AT2G18690, AT2G18876, AT2G19050, AT2G19150, AT2G19160, AT2G19180, AT2G19220, AT2G19230, AT2G19270, AT2G19280, AT2G19440, AT2G19630, AT2G19740, AT2G20060, AT2G20390, AT2G20400, AT2G20616, AT2G20618, AT2G20619,
AT2G21130, AT2G21195, AT2G21300, AT2G21380, AT2G21480, AT2G21670, AT2G21680, AT2G22530, AT2G22600, AT2G22821, AT2G22960, AT2G23450, AT2G23520, AT2G23530, AT2G23540, AT2G23700, AT2G23950, AT2G23970, AT2G24285, AT2G24290, AT2G24330, AT2G24350, AT2G24440, AT2G24645, AT2G24780,
AT2G24830, AT2G24834, AT2G25185, AT2G25190, AT2G25270, AT2G25350, AT2G25430, AT2G25970, AT2G26135, AT2G26190, AT2G26340, AT2G26500, AT2G26692, AT2G26800, AT2G26850, AT2G26882, AT2G26940, AT2G27090, AT2G27680, AT2G27790, AT2G27830, AT2G27940, AT2G28080, AT2G28220, AT2G28330,
AT2G28400, AT2G28540, AT2G28570, AT2G28671, AT2G28780, AT2G28920, AT2G29065, AT2G29628, AT2G29800, AT2G30300, AT2G30430, AT2G30670, AT2G30690, AT2G30780, AT2G30940, AT2G30985, AT2G31271, AT2G31390, AT2G31432, AT2G32240, AT2G32350, AT2G32795, AT2G33300, AT2G33435, AT2G33490,
AT2G33520, AT2G33710, AT2G33793, AT2G34000, AT2G34185, AT2G34250, AT2G34350, AT2G34370, AT2G34585, AT2G35208, AT2G35380, AT2G35680, AT2G36410, AT2G36720, AT2G36810, AT2G36815, AT2G36980, AT2G37030, AT2G37035, AT2G37130, AT2G37200, AT2G37362, AT2G37435, AT2G38090, AT2G38950,
AT2G39110, AT2G39300, AT2G39650, AT2G39980, AT2G40510, AT2G40630, AT2G40995, AT2G41050, AT2G41060, AT2G41380, AT2G41450, AT2G41670, AT2G41820, AT2G41830, AT2G41930, AT2G41960, AT2G42040, AT2G42080, AT2G42550, AT2G42720, AT2G42885, AT2G42920, AT2G42960, AT2G43090, AT2G43110,
AT2G43250, AT2G43261, AT2G43300, AT2G43310, AT2G43440, AT2G43450, AT2G43730, AT2G43740, AT2G43865, AT2G43880, AT2G43945, AT2G44020, AT2G44030, AT2G44130, AT2G44140, AT2G44250, AT2G44300, AT2G44304, AT2G44310, AT2G44410, AT2G44420, AT2G44430, AT2G44581, AT2G44670, AT2G44940,
AT2G45100, AT2G45120, AT2G45340, AT2G45434, AT2G45460, AT2G45540, AT2G45685, AT2G45780, AT2G46000, AT2G46250, AT2G46375, AT2G46380, AT2G46535, AT2G46662, AT2G46690, AT2G46900, AT2G47280, AT2G47320, AT2G47440, AT2G47530, AT2G47540, AT2G47550, AT2G47830, AT3G01230, AT3G01325,
AT3G01350, AT3G01620, AT3G01630, AT3G01690, AT3G02242, AT3G02315, AT3G02320, AT3G02555, AT3G02560, AT3G02650, AT3G02740, AT3G02890, AT3G03456, AT3G03626, AT3G03880, AT3G04470, AT3G04640, AT3G04650, AT3G04840, AT3G04860, AT3G04930, AT3G05100, AT3G05152, AT3G05165, AT3G05540,
AT3G05545, AT3G05570, AT3G06142, AT3G06200, AT3G06220, AT3G06270, AT3G06750, AT3G06778, AT3G07090, AT3G07115, AT3G07120, AT3G07185, AT3G07310, AT3G07350, AT3G07540, AT3G07750, AT3G07760, AT3G07930, AT3G07950, AT3G08030, AT3G08600, AT3G08610, AT3G08620, AT3G08650, AT3G08660,
AT3G08890, AT3G08980, AT3G09000, AT3G09085, AT3G09330, AT3G09950, AT3G09960, AT3G09980, AT3G10035, AT3G10526, AT3G11370, AT3G11402, AT3G11405, AT3G11600, AT3G11880, AT3G12470, AT3G12760, AT3G13010, AT3G13226, AT3G13228, AT3G13240, AT3G13610, AT3G13650, AT3G13880, AT3G13898,
AT3G13980, AT3G14220, AT3G14280, AT3G14380, AT3G14600, AT3G14700, AT3G15040, AT3G15440, AT3G15450, AT3G15480, AT3G15520, AT3G15530, AT3G15604, AT3G15605, AT3G15860, AT3G15870, AT3G15900, AT3G16280, AT3G16560, AT3G16650, AT3G16670, AT3G16712, AT3G16851, AT3G16930, AT3G17270,
AT3G17370, AT3G17550, AT3G17560, AT3G17800, AT3G17940, AT3G17950, AT3G17998, AT3G18180, AT3G18260, AT3G18350, AT3G18410, AT3G18773, AT3G19020, AT3G19235, AT3G19300, AT3G19310, AT3G19360, AT3G19440, AT3G19520, AT3G19540, AT3G19895, AT3G19920, AT3G19940, AT3G20340, AT3G20362,
AT3G20365, AT3G20590, AT3G20650, AT3G20655, AT3G20690, AT3G20898, AT3G20920, AT3G20930, AT3G21210, AT3G21290, AT3G21330, AT3G21360, AT3G21670, AT3G22100, AT3G22104, AT3G22180, AT3G22415, AT3G22490, AT3G22520, AT3G22810, AT3G22845, AT3G22870, AT3G22968, AT3G22970, AT3G23020,
AT3G23080, AT3G23260, AT3G23450, AT3G23530, AT3G23650, AT3G23930, AT3G24130, AT3G24460, AT3G24510, AT3G24700, AT3G24860, AT3G25030, AT3G25060, AT3G25150, AT3G25190, AT3G25577, AT3G25580, AT3G25600, AT3G25610, AT3G25660, AT3G25680, AT3G25727, AT3G26100, AT3G26540, AT3G26742,
AT3G26890, AT3G26922, AT3G27331, AT3G27390, AT3G28200, AT3G28310, AT3G28610, AT3G29180, AT3G29230, AT3G29260, AT3G29830, AT3G30370, AT3G30390, AT3G30540, AT3G30730, AT3G30778, AT3G32036, AT3G32090, AT3G32920, AT3G32930, AT3G32980, AT3G42050, AT3G42780, AT3G43170, AT3G43260,
AT3G43270, AT3G43490, AT3G43590, AT3G43750, AT3G43900, AT3G43970, AT3G44150, AT3G44190, AT3G44370, AT3G44510, AT3G44710, AT3G44780, AT3G44784, AT3G44785, AT3G44790, AT3G44850, AT3G44940, AT3G45093, AT3G45210, AT3G45248, AT3G45530, AT3G45540, AT3G45740, AT3G46430, AT3G46860,
AT3G46890, AT3G46990, AT3G47080, AT3G47800, AT3G48180, AT3G48480, AT3G48510, AT3G48570, AT3G48745, AT3G48860, AT3G49000, AT3G49050, AT3G49055, AT3G49350, AT3G49810, AT3G50050, AT3G50120, AT3G50560, AT3G50650, AT3G50651, AT3G50695, AT3G50730, AT3G50790, AT3G50925, AT3G51010,
AT3G51140, AT3G51210, AT3G51265, AT3G51270, AT3G51290, AT3G51440, AT3G51940, AT3G52030, AT3G52260, AT3G52470, AT3G52500, AT3G52610, AT3G53630, AT3G53668, AT3G53670, AT3G53940, AT3G53965, AT3G53970, AT3G54060, AT3G54550, AT3G54780, AT3G54925, AT3G55020, AT3G55430, AT3G55550,
AT3G55677, AT3G55680, AT3G55690, AT3G55710, AT3G56010, AT3G56408, AT3G56760, AT3G57020, AT3G57120, AT3G57250, AT3G57400, AT3G57470, AT3G57700, AT3G57958, AT3G58050, AT3G58165, AT3G58250, AT3G58260, AT3G58300, AT3G58570, AT3G59130, AT3G59290, AT3G59300, AT3G59370, AT3G59415,
AT3G59470, AT3G59580, AT3G59590, AT3G59680, AT3G59940, AT3G59950, AT3G60090, AT3G60320, AT3G60420, AT3G60580, AT3G60670, AT3G60800, AT3G60810, AT3G60910, AT3G60961, AT3G61610, AT3G61670, AT3G61700, AT3G61720, AT3G61723, AT3G61763, AT3G61920, AT3G61947, AT3G61950, AT3G62010,
AT3G62050, AT3G62260, AT3G62336, AT3G62710, AT3G62730, AT3G62735, AT3G62790, AT3G62900, AT3G62970, AT3G63020, AT3G63340, AT3G66654, AT4G00070, AT4G00130, AT4G00250, AT4G00755, AT4G00872, AT4G00990, AT4G01130, AT4G01935, AT4G02010, AT4G02040, AT4G02480, AT4G02733, AT4G02750,
AT4G02830, AT4G02850, AT4G02900, AT4G02930, AT4G03010, AT4G03030, AT4G03200, AT4G03292, AT4G03298, AT4G03450, AT4G03635, AT4G03740, AT4G03827, AT4G04260, AT4G05018, AT4G05080, AT4G05260, AT4G06676, AT4G06744, AT4G07965, AT4G08039, AT4G08310, AT4G08330, AT4G08360, AT4G08790,
AT4G08850, AT4G08869, AT4G08949, AT4G09860, AT4G09950, AT4G10210, AT4G10280, AT4G10500, AT4G10507, AT4G10510, AT4G10613, AT4G10650, AT4G10930, AT4G10970, AT4G11100, AT4G11170, AT4G11190, AT4G11430, AT4G11810, AT4G11910, AT4G11930, AT4G12115, AT4G12240, AT4G12530, AT4G12617,
AT4G12870, AT4G12890, AT4G12900, AT4G13000, AT4G13190, AT4G13261, AT4G13266, AT4G13530, AT4G13575, AT4G13760, AT4G14050, AT4G14060, AT4G14403, AT4G14490, AT4G14500, AT4G14600, AT4G14620, AT4G14622, AT4G15000, AT4G15390, AT4G15475, AT4G15680, AT4G16150, AT4G16442, AT4G16444,
AT4G16470, AT4G16530, AT4G16745, AT4G16765, AT4G17250, AT4G17280, AT4G17453, AT4G17480, AT4G17713, AT4G17810, AT4G17960, AT4G18180, AT4G18250, AT4G18372, AT4G18375, AT4G18440, AT4G19110, AT4G19112, AT4G19450, AT4G19570, AT4G19645, AT4G19650, AT4G19950, AT4G20150, AT4G20160,
AT4G20200, AT4G20250, AT4G20450, AT4G20820, AT4G20920, AT4G21216, AT4G21323, AT4G21570, AT4G21660, AT4G21705, AT4G21870, AT4G21880, AT4G21895, AT4G22000, AT4G22250, AT4G22750, AT4G22785, AT4G22870, AT4G23000, AT4G23120, AT4G23205, AT4G23370, AT4G23432, AT4G23460, AT4G23470,
AT4G23500, AT4G23670, AT4G23680, AT4G23730, AT4G23840, AT4G23880, AT4G23882, AT4G23910, AT4G24050, AT4G24170, AT4G24265, AT4G24430, AT4G24730, AT4G24820, AT4G25310, AT4G25330, AT4G26180, AT4G26225, AT4G26230, AT4G26480, AT4G26485, AT4G26550, AT4G26630, AT4G26660, AT4G26990,
AT4G27560, AT4G27580, AT4G27700, AT4G27740, AT4G27745, AT4G27840, AT4G27870, AT4G28290, AT4G28340, AT4G28350, AT4G28480, AT4G28690, AT4G28706, AT4G28920, AT4G28930, AT4G29103, AT4G29260, AT4G29360, AT4G29520, AT4G29530, AT4G29590, AT4G29600, AT4G29620, AT4G29650, AT4G29950,
AT4G29970, AT4G30090, AT4G30180, AT4G30320, AT4G30350, AT4G30450, AT4G30790, AT4G31420, AT4G31430, AT4G32060, AT4G32272, AT4G32375, AT4G32390, AT4G32510, AT4G32670, AT4G33560, AT4G33710, AT4G33770, AT4G33810, AT4G33985, AT4G34170, AT4G34220, AT4G34270, AT4G34272, AT4G34280,
AT4G34730, AT4G34800, AT4G34881, AT4G35080, AT4G35165, AT4G35510, AT4G35680, AT4G35820, AT4G35987, AT4G36052, AT4G36590, AT4G36600, AT4G36970, AT4G37030, AT4G37110, AT4G37190, AT4G37210, AT4G37432, AT4G37550, AT4G37710, AT4G37860, AT4G37880, AT4G38370, AT4G39050, AT4G39290,
AT4G39300, AT4G39930, AT59, AT5G01075, AT5G01320, AT5G01430, AT5G01440, AT5G01590, AT5G01720, AT5G01849, AT5G02550, AT5G02910, AT5G02940, AT5G02950, AT5G03060, AT5G03100, AT5G03435, AT5G03545, AT5G03580, AT5G03590, AT5G03820, AT5G03830, AT5G04600, AT5G05113, AT5G05120,
AT5G05180, AT5G05190, AT5G05320, AT5G05598, AT5G05600, AT5G06370, AT5G06380, AT5G06490, AT5G06560, AT5G06730, AT5G07430, AT5G07572, AT5G07620, AT5G08010, AT5G08305, AT5G08540, AT5G08750, AT5G09345, AT5G09370, AT5G09380, AT5G09390, AT5G09460, AT5G09461, AT5G09462, AT5G09463,
AT5G09540, AT5G09630, AT5G10150, AT5G10200, AT5G10310, AT5G10340, AT5G10530, AT5G10540, AT5G10560, AT5G10570, AT5G10590, AT5G10625, AT5G10946, AT5G10950, AT5G11000, AT5G11080, AT5G11310, AT5G11600, AT5G11710, AT5G11940, AT5G11960, AT5G12043, AT5G12050, AT5G12236, AT5G12450,
AT5G12880, AT5G13070, AT5G13380, AT5G13410, AT5G13830, AT5G14230, AT5G14350, AT5G14495, AT5G14590, AT5G14700, AT5G15010, AT5G15050, AT5G15110, AT5G15400, AT5G15480, AT5G15660, AT5G15780, AT5G16120, AT5G16220, AT5G16375, AT5G16486, AT5G16590, AT5G16680, AT5G16800, AT5G17500,
AT5G17510, AT5G17570, AT5G17630, AT5G17700, AT5G18090, AT5G18260, AT5G18700, AT5G18710, AT5G18720, AT5G18740, AT5G18760, AT5G18770, AT5G19025, AT5G19100, AT5G19257, AT5G19270, AT5G19340, AT5G19710, AT5G19720, AT5G20370, AT5G20390, AT5G20400, AT5G20580, AT5G20640, AT5G20810,
AT5G20890, AT5G21960, AT5G22430, AT5G22810, AT5G22820, AT5G22840, AT5G23027, AT5G23110, AT5G23160, AT5G23405, AT5G23970, AT5G24318, AT5G24370, AT5G24460, AT5G24480, AT5G24490, AT5G24593, AT5G24610, AT5G24620, AT5G24940, AT5G25230, AT5G25310, AT5G25430, AT5G25790, AT5G25820,
AT5G26190, AT5G26290, AT5G26620, AT5G26622, AT5G26717, AT5G26990, AT5G27330, AT5G27340, AT5G27440, AT5G27530, AT5G27889, AT5G27930, AT5G28288, AT5G28400, AT5G33370, AT5G33806, AT5G35160, AT5G35370, AT5G35375, AT5G35735, AT5G35950, AT5G36000, AT5G36260, AT5G37240, AT5G37310,
AT5G37320, AT5G37473, AT5G37760, AT5G38300, AT5G38690, AT5G38760, AT5G38820, AT5G39220, AT5G39240, AT5G39730, AT5G40050, AT5G40060, AT5G40275, AT5G40400, AT5G40410, AT5G40470, AT5G40490, AT5G40680, AT5G40855, AT5G40860, AT5G41140, AT5G41400, AT5G41401, AT5G41450, AT5G41470,
AT5G41612, AT5G41620, AT5G41660, AT5G41685, AT5G42110, AT5G42140, AT5G42320, AT5G42430, AT5G42470, AT5G42610, AT5G42655, AT5G42660, AT5G42905, AT5G42910, AT5G43190, AT5G43260, AT5G43390, AT5G43530, AT5G43820, AT5G43822, AT5G44060, AT5G44080, AT5G44230, AT5G44265, AT5G44350,
AT5G44400, AT5G44572, AT5G44590, AT5G44830, AT5G45180, AT5G45360, AT5G45470, AT5G45475, AT5G45500, AT5G45650, AT5G45670, AT5G45850, AT5G45960, AT5G46010, AT5G46417, AT5G46520, AT5G46595, AT5G46874, AT5G46990, AT5G47060, AT5G47130, AT5G47160, AT5G47180, AT5G47430, AT5G47435,
AT5G47480, AT5G47590, AT5G47620, AT5G47660, AT5G47700, AT5G47710, AT5G47900, AT5G47970, AT5G48110, AT5G48385, AT5G48560, AT5G48575, AT5G48655, AT5G48940, AT5G49100, AT5G49110, AT5G49540, AT5G49780, AT5G49900, AT5G50150, AT5G50220, AT5G50361, AT5G50410, AT5G50450, AT5G50780,
AT5G50860, AT5G50915, AT5G51030, AT5G51110, AT5G51610, AT5G51650, AT5G51730, AT5G51780, AT5G51910, AT5G51950, AT5G52030, AT5G52390, AT5G52410, AT5G52430, AT5G52530, AT5G52650, AT5G52740, AT5G52882, AT5G53020, AT5G53030, AT5G53050, AT5G53144, AT5G53230, AT5G53340, AT5G53487,
AT5G53490, AT5G53500, AT5G53588, AT5G53590, AT5G53592, AT5G53620, AT5G53635, AT5G53750, AT5G53770, AT5G53910, AT5G54130, AT5G54360, AT5G54460, AT5G54531, AT5G54580, AT5G54630, AT5G54790, AT5G55050, AT5G55290, AT5G55650, AT5G56020, AT5G56040, AT5G56070, AT5G56075, AT5G56140,
AT5G56370, AT5G56390, AT5G56420, AT5G56440, AT5G56480, AT5G57060, AT5G57123, AT5G57181, AT5G57200, AT5G57270, AT5G57670, AT5G57790, AT5G58030, AT5G58540, AT5G58900, AT5G58930, AT5G59100, AT5G59210, AT5G59360, AT5G59845, AT5G59940, AT5G60022, AT5G60030, AT5G60250, AT5G60553,
AT5G60615, AT5G60710, AT5G60820, AT5G61110, AT5G61140, AT5G61280, AT5G61520, AT5G61530, AT5G61620, AT5G62140, AT5G62440, AT5G62460, AT5G62510, AT5G62550, AT5G62610, AT5G62760, AT5G62770, AT5G62900, AT5G62970, AT5G63060, AT5G63063, AT5G63065, AT5G63135, AT5G63145, AT5G63150,
AT5G63170, AT5G63390, AT5G64170, AT5G64180, AT5G64640, AT5G64730, AT5G65170, AT5G65180, AT5G65550, AT5G65660, AT5G66053, AT5G66211, AT5G66440, AT5G66520, AT5G66600, AT5G66658, AT5G66720, AT5G66810, AT5G66820, AT5G66985, AT5G67200, AT5G67488, AT5MAT, ATA1, ATA27,
ATAF1, ATARD2, AtATG18a, ATBCAT-5, ATBET12, ATBETAFRUCT4, ATCAD4, ATCES1, ATCHR12, ATCTH, ATG18H, ATG2, ATG8F, ATGRIP, ATHB-15, ATHB13, ATHB54, ATI2, ATL2, ATM2, ATMS1, ATO, ATOZI1, ATPMEPCRD, ATR1,
ATR2, ATRER1A, ATS1, ATS3, ATSAC1, ATSAC1B, ATXR5, AUD1, AUG4, AUG6, AUG7, AVA-P4, BAN, BASS2, BBX10, BBX12, BBX27, BBX9, BCAT7, BGAL3, BGLU1, BGLU10, BGLU16, BGLU21, BGLU25,
BGLU41, BGLU7, bHLH093, bHLH104, BIGYIN, BLI, BOB1, BOP2, BPC6, BPM2, BRC1, BRCC36A, BRG2, BRG3, BRL1, BRL3, BRM, BRXL4, BS1, BSK5, BSK6, BSL1, BT4, BTF3, BTI2,
BTI3, BUBR1, bZIP, bZIP2, BZIP27, bZIP4, bZIP44, bZIP48, bZIP68, bZIP7, BZIP9, BZO2H3, C4H, CAB3, CAD1, CAK4, CAM4, CAM5, CAM6, CAND1, CARA, CAT8, CAX3, CAX6, CAX9,
CB5-C, CB5-E, CBL3, CBL9, CBR, CBSX3, CBSX6, CCB3, CCC1, CCR1, CCS, CCT2, CDC20.2, CDF2, CDF3, CDG1, CDKE;1, CDPK2, CDR1, CDT1A, CEL5, CESA1, CESA2, CEV1, CHLI2,
CHR4, CHX2, CHX25, CIA2, CID11, CID12, CIPK4, CK1, ckl10, CKX1, CLE16, CLE21, CLE22, CLE40, CLE8, CLO4, CLPS3, CLPS5, CLPX, CLV3, CNGC3, CNGC7, COB, COBL10, COBL6,
COL3, COP8, COPT3, COR15A, CP29, cpHsc70-2, CPK28, CPL1, Cpn60beta2, CPSF100, CPSF160, CRCK2, CRCK3, CRF1, CRF10, CRF11, CRF12, CRF2, CRF3, CRF4, CRF7, CRF9, CRK2, CRK37, CRK42,
CRK5, CRK6, CRK8, CRU2, CS26, CSD1, CSD3, CSLA02, CSLC12, CSLG2, CSN6A, CTEXP, CTL2, CW14, CW7, cwINV4, CXIP4, CYC3B, CYCA2;4, CYCA3;3, CYCB1;5, CYCB2;4, CYCD4;1, CYCD7;1, cycp3;1,
CYCT1;3, CYP5, CYP51G1, CYP702A3, CYP702A6, CYP704B1, CYP705A5, CYP706A5, CYP709B3, CYP71A15, CYP71B37, CYP721A1, CYP77A5P, CYP77B1, CYP81D5, CYP81K2, CYP86C2, CYP87A2, CYP88A3, CYP89A6, CYP94C1, CYP98A3, CYT1, CYTC-2, DAZ2,
DCL1, DCL4, DD11, ddf2, DDI1, DEAR3, DEG3, DEL3, DER1, DES-1-LIKE, DFL1, DGK5, DGK6, DGK7, DGL, DGL1, DHAR1, DIR1, DiT2.2, DJ1F, DL1C, DL1D, DML3, DMP7, DMR6,
DNF, DPB, DPBF2, DR4, DRIP2, DRL1, DUF 10, DUR3, DYL1, EBS, EC1.2, EC1.5, ECIP1, ECT2, EDA30, EDA31, EDA40, EDA5, EDA8, EDM2, EDR1, EDR2, EDS5, EGY1, EGY3,
EHD1, EIF2 BETA, EIF3A, ELF5, ELIP1, ELO3, ELP1, EMB1006, EMB1030, emb1129, EMB1241, emb1507, emb1688, emb1692, EMB2083, emb2204, EMB2369, EMB2656, emb2742, EMB2763, EMB2769, EMB2816, EMB3003, EMB3011, EMB3123,
EMB93, EME1A, EMF1, ENODL14, ENODL19, ER, ERD2B, ERD4, ERF1, ERF38, ERF71, ERF73, ERF8, ERG28, ERO1, ERS1, ESP, ET2, ETP2, EXL7, EXO70G1, EXO70H4, EXO70H7, EXP3, EXPA24,
EXPA4, EXPA6, EXPA9, EXPB1, EXPB4, EXT13, EXT4, FAD2, FAR7, FBH1, FC1, FCA, FD3, FED A, FER3, FH3, FHY3, FIE, FIP1[V], FKBP53, FLA1, FLA2, FLA8, FLN2, FLS5,
FOLB2, FP3, FRA3, FRB1, FRS4, FSD2, FSD3, FT1, G-TMT, G2484-1, G3Pp1, G4, GA1, GA2OX4, GAD2, GAE1, GALS1, GALT1, GAMMA CA1, GAMMA CA3, GAPC2, GASA5, GATA11, GATA27, GATL5,
GBF2, GDH2, GDI, GDPD3, GDU1, GEK1, GEX3, GGPS2, GH9B8, GHS1, GI, GILT, GLE1, GLIP5, GLL22, GLN1.3, GLR2.3, GLTP3, GLUR2, GLX2-1, GLYI4, GMI1, GNL2, GolS7, GPAT9,
GPS1, GPX1, GR-RBP2, GRF4, GRH1, GRL, GRP5, GRP7, GRP9, GRV2, GS2, GSK1, GSL12, GulLO4, GUT15, HA3, HA7, HAG1, HAI1, HAT1, HAT3, HB-2, HB-7, HB22, HB25,
HB53, HCF101, HCF106, HCF164, HDA7, HDG11, HDG4, hemb2, HGPT, HHP2, HINT3, HIPP25, HIR1, HIS1-3, HIS4, HLS1, HMG1, HMG2, HMGB5, HMGB6, HON5, HS1, HSFA3, HSFB4, HSP60,
HSP70, HTA11, HTH, HVA22H, IAA15, IAA18, IAA8, ICK5, IDD1, IDD11, IDD2, IDD5, IDN2, ILP1, ILR1, IMP4, IMPA-1, IND, INT4, iPGAM2, IPT5, IPT9, iqd32, IQD6, IRE1A,
IRT3, IRX12, IRX14, IRX15-L, ISA1, JAG, JAZ12, JAZ6, KAPP, KCR1, KEA3, KIN10, Kin3, KIPK, KLCR2, KNAT2, KNAT5, KPL, KRP2, KT1, KU70, KUP11, KUP6, La1, LARP1b,
LARP1c, LAS, LAX2, LAZ5, LBD18, LBD25, LBD29, LBD40, LBD5, LCR, LCR12, LCR20, LCR26, LCR31, LCR35, LCR45, LCR61, LCR81, LDL3, LECRKA4.1, LEJ1, LFY, LGT5, LGT8, LHB1B1,
LHB1B2, LHCB2.2, LIN2, LINC2, LINC4, LKP2, LOG8, LOL2, LON3, LOS4, LPD1, LPP4, LPPepsilon1, LRS1, LSH9, LSM2, LSU4, LTI78, LTO1, LUL3, LUL4, LURE1.3, LYK3, LYM3, MAA3,
MAGO, MAN2, MAP65-1, MAP70-4, MAPKKK16, MBD5, MC5, MCA1, MCM9, MED32, MED8, MEE45, MEE50, MEE9, MEF9, Mfl1, MGDC, MGT10, MIOX2, MIPS2, MIPS3, MIR156d, MIR157d, MIR162b, MIR166f,
MIR167c, MIR167d, MIR168a, MIR172a, MIR173, MIR319b, MIR390a, MIR399c, MIR405a, MIR776, MIR845b, MIR858a, MK, MKK8, MKP1, MLP328, MLS, MMZ1, MORF6, MOS14, MOS4, MPK12, MPK19, MRE11, MS2,
MTA, MTHFR1, MTM1, MTO1, MUR3, MUR4, MUTE, MYB100, MYB106, MYB107, MYB111, MYB112, MYB117, MYB118, MYB16, MYB21, MYB25, MYB3R-3, MYB4, MYB47, MYB49, MYB51, MYB55, MYB63, MYB67,
MYB73, MYB82, MYB84, MYB96, NAC004, NAC006, NAC011, NAC038, NAC041, NAC050, NAC052, NAC060, NAC061, NAC067, NAC069, NAC073, NAC077, NAC089, NAC097, NAC2, NAC3, NAC6, NADK2, NARA5, NAS4,
NDC1, NET1A, NET1B, NF-YA1, NF-YA6, NF-YB7, NF-YC11, NF-YC2, NF-YC8, NFD3, NFU4, NFU5, NIK3, NIR1, NIT4, NOV, NOXY2, NPC2, NPGR1, NPGR2, NRAMP2, NRPD1A, NRPD4, NRPE3B, NRT1.7,
NS1, NSF, NSP3, NTL8, NTM1, NTMC2T6.1, NUDT18, NUDT2, NUDX1, NUDX13, NUP155, OBP2, OEP37, OEP80, OFP10, OLEO3, OLEO4, OPS, OPT1, OPT2, OPT5, ORC3, OST1, OTS2, OVA1,
OZF1, OZF2, P4H5, PAB2, PAB6, PAB8, PAG1, PAL1, PAN, PAO5, PAP1, PAP20, PAP29, PAT1, PBB1, pBRP2, PBS1, PCAP1, PCB2, PCK1, pde194, PDE329, PDE345, PDF2, PDF2.1,
PDH-E1 BETA, PDIL1-1, PDIL1-3, PDK, PDS1, PDV1, PE11, PEI1, PELPK1, PEN2, PEN3, PEP7, PERK11, PERK9, PEX11B, PEX11C, PEX5, PFK2, PGA4, PGL1, PGM3, PGP10, PGSIP7, PH1, PHB,
Phox1, Phox4, PHT3;2, PHT4;3, PHV, PI, PI4K GAMMA 7, PID, PIL2, PIP1C, PIP5K4, PIPK10, PIR121, PIRL9, PKL, PLA2-GAMMA, PLC1, PLE, PMAT1, PME31, PME44, PMEI1, PMEPCRA, PMM, PMSR3,
PNC2, PnsB2, PnsB5, PnsL2, POR, POR C, PP2-B12, PP2-B4, PPC2, PPC3, PPC4, PPI1, PRA1.G2, PRAF1, PRK, PROPEP2, PROT1, PRP39-2, PSBY, PSD3, PTAC2, PTR5, PTR6, PUB45, PUM11,
PUM23, PUP11, PUP9, PUT5, PUX4, PYD1, PYD4, PYE, PYL2, PYL5, PYRD, QC, QKY, QUA1, QUL1, RAB28, RABA1f, RABA5a, RAC6, RAD23D, RALFL13, RALFL20, RALFL21, RALFL24, RALFL32,
RAN1, RAP2.4, RBCS1A, RBL14, RBP47B, RCAR3, RCF3, RD2, RD28, REM22, REV3, REV7, RFC1, RGA1, RGF4, RGF5, RGL2, RHB1A, RHD3, RHS6, RIC7, RIE1, RIN3, RING, RING1B,
RIP2, RKL1, RL6, RLK902, RLP23, RLP35, RLP38, RLP4, RLP5, RLP52, ROC1, ROC7, ROF1, ROP2, ROPGAP3, RPA, RPA70C, RPB5D, RPN1A, RPN1B, RPP13, RPS10, RPS5A, RR17, RR3,
RS2Z33, RSH2, RSL1, RTFL10, RTFL12, RTFL2, RTNLB13, RUL1, RWA4, SAC8, SAE1A, SBH1, SBT4.12, SCI1, SCL13, SCL14, SCL30, SCL5, SCL8, SCPL13, SCPL19, scpl20, scpl25, SCPL45, SCPL7,
SCPL9, SCRL20, SCRL3, SDC, SDE3, SDG2, SDG35, SDG38, SDH8, SDHAF2, SDR1, SE, SEN1, SEN2, SERK1, SETH6, SFC, SFH3, SFR6, SGA2, SHR, SIP2;1, SIS, SK 11, SK3,
SK4, SKdZeta, SKS6, sks9, SLD1, SLP3, SLY2, SMAP1, SMP2, SNAP30, SNL3, SNL4, SnRK1.3, SNRK2-8, SNRK2.9, SOL1, SON1, SOS2, SP1L1, SP1L2, SP1L4, SPHK1, SPL, SPL10, SPL4,
SPP, SPS1, SPS3F, SPX4, SQE3, SRC2, SRF3, SRF7, SRO4, SRO5, SRP3, SRS7, SSL1, ST4B, STK, STP9, STR16, SUE4, SUN1, SUR1, SUV2, SUVH1, SVL4, SWEET17, SWEETIE,
SWP, SYN2, SYP23, SYP41, SYP52, TAP38, TAS1C, TAT3, TBL10, TBL18, TBL23, TBL26, TBL27, TBL31, TBL39, TBL5, TBP1, TCH4, TCP11, TCP14, TCP3, TCP5, TCTP, TEM1, TET12,
TET13, TET14, TET17, TEX1, TGG2, TH9, THE1, THIC, TIC, Tic20-II, TIFY10B, TINY2, TIP, TIP5;1, TK1b, TL29, TLP1, TLP11, TMAC2, TMK1, TMN6, TMT2, TOC159, TOC64-V, TOE2,
TOM20-2, TOM40, TOM7-2, TOP1ALPHA, TPK2, TPR8, TPS03, TPS04, TPS11, TPS2, TPX2, TRFL1, TRFL10, TRM10, TRM12, TRM15, TRM22, TRM27, TRN1, TRX1, TRXF1, TSD2, TSL, TT12, TUA2,
TUA3, TUB1, TUB5, Tudor2, TXR1, TYRDC, U12, U6acat, UBA1A, UBC35, UBC4, UBC9, UBP11, UBP15, UBP3, UGT84A1, UGT84A2, ULP1D, UMAMIT12, UMAMIT14, UMAMIT26, UMAMIT27, UMAMIT29, UMAMIT31, UMAMIT41,
UMAMIT43-psi, UNE10, UNE11, UNE15, UNE7, UTR5, VAMP727, VAMP728, VAP27-1, VCL1, VEL1, VFB2, VIM1, VIT1, VPS35A, VSR1, VSR3, VTE5, WAK5, WAVH1, WAVH2, WIH3, WOX11, WOX13, WRKY2,
WRKY27, WRKY41, WRKY47, WRKY55, WRKY70, WRKY71, WRKY8, WSIP2, XERICO, XI-I, XIG, XIH, XLG1, XLG2, XPL1, XRCC4, XRN2, XRN4, XT1, XTH14, XTH28, XTH30, XTH4, XTH8, XXT5,
YKT61, ZAT, ZFN2, ZFP4, ZFWD1, ZIM, ZPR1, ZPR4

Regulon: GT2 binding targets
Family: Trihelix
Product: Duplicated homeodomain-like superfamily protein
GEO sample: GSM1925677
